Organism: Homo sapiens
Source: Harmonizome dataset PFOCR Pathway Figure Associations 2024
Set type: pathway
Association: protein-pathway associations extracted from figures in published literature
Measurement: association by literature curation

Genes (8):
- EIF4E (eukaryotic translation initiation factor 4E)
- CCNE1 (cyclin E1)
- MDM2 (MDM2 proto-oncogene)
- SKP2 (S-phase kinase associated protein 2)
- GSK3B (glycogen synthase kinase 3 beta)
- CCND1 (cyclin D1)
- MTOR (mechanistic target of rapamycin kinase)
- PML (PML nuclear body scaffold)

Gene set: PMC2652867__F1
PML regulon model is used to explain the effects of the PML protein and PML nuclear bodies on survival signaling as described in the text (Pathway Figure Optical Character Recognition, )
Study: PMC2652867
Link: https://pfocr.wikipathways.org/figures/PMC2652867__F1.html
